# NR1D1 (nuclear receptor subfamily 1 group D member 1)

Organism: Homo sapiens
Source: ChIP-Atlas target genes
Method: ChIP-seq peaks within 1 kb of the transcription start site, averaged over public experiments; at most 1,000 genes are listed

Genes ranked by mean peak score (1000):
CSNK1D, NKIRAS1, CSMD3, SPAG1, WASHC5, NSMCE2, RPL15, E2F3, CSNK1E, RPS3, NKAIN3, EEF2, POU5F1B, RPL29, RPS7, RPS24, RPL35, ARPC5L, CCT7, MTRNR2L8, RPS2, RPL17-C18orf32, RPL17, FZD6, RPS4X,
SPHK2, RPL18, RPL5, RPS8, COMMD1, CCT4, RNF220, RPL3, FBXO32, EIF4G3, PRRC2A, FANK1, RPL23, RPL37A, SQLE, PPP2R2A, RGS22, NCALD, RNPS1, FBXO43, ADAMTS12, OXR1, TXN, NBPF1, BAALC,
DPYS, HSP90AA1, ZMYM5, SNRPB, PRRC2B, RPL31, GAGE12F, EYA1, RPL10A, STK3, RPL38, RIMS2, MTRNR2L2, RPS14, ARL15, GRHL2, ANKRD46, ZFPM2, MTSS1, CFAP90, TPTE, NTAQ1, FAM91A1, ATP6V1C1, GAGE7,
GAGE6, GAGE5, GAGE4, GAGE12I, GAGE12B, RPL7, OAZ2, RPL8, AP3S1, CACHD1, COX6C, ILDR1, TMEM65, GJB6, PARP15, TPD52, DNAJB1, CLDN10, PUM1, LRP12, AR, PABPC1, SERBP1, PAIP1, APC,
RPL7A, MED22, ZNF83, GAGE2C, GAGE2B, GAGE2A, L3MBTL1, TICAM2, CTHRC1, XPO4, CFTR, GJA3, KANSL1, HYCC1, IFT88, RPL39, TP63, TRAM1, RGPD2, AMACR, ZFAND1, MYO10, MARCHF6, CASR, SDCBP,
RAB4A, PRSS3, ZNF706, SUB1, ATOSA, MAPRE1, CELF2, ARHGEF5, ADPRH, RGPD1, SPATC1L, PABPC3, MARCHF11, PANK3, EMB, ZBTB10, PAG1, SDC4, TOMM34, THYN1, ACAD8, CAV2, SNX31, NCOA2, UBP1,
VPS13B, BMAL1, RPS15A, PDCD6, CRYL1, FEM1C, FAM53C, CDC25C, RIDA, POP1, MOCS2, ZNF609, LINC02210-CRHR1, FILIP1L, ERAP1, ZNF572, CKS2, ASNS, IQSEC3, RPL11, PDE4D, BTBD3, CTNNB1, SACM1L, TMEM9B,
ATP8A2, MED30, CCNG1, UBR5, PGM5, TPH1, NIPAL2, ZDHHC13, SCN11A, RACGAP1, CEP192, PARP14, CSNK1G3, LRRC37A3, KRTAP2-1, EIF4G1, PREX2, ZNF852, SEPTIN7, SBSPON, WDR48, SVOPL, STAU1, MTUS2, ASTN2,
PRKAA2, ZDHHC21, NPTN, LEPR, ODAD2, ZNF217, FAF1, MTRR, FASTKD3, CMYA5, ZNF334, AZIN1, CLDN1, TM2D2, ADAM9, RERE, RNF19A, EXT2, CHGB, SPMAP2L, STK33, RNF139, ZMYM2, DPP6, ANKH,
IL17D, POFUT1, PLAGL2, FBXO38, GJB2, EXT1, TMEM267, ANKRD18B, PDZD2, TMEM63B, PRKAA1, MRPL14, RICTOR, ZNF704, TDRD7, NMD3, KIF13B, PPIC, DYRK1B, TSHZ2, SPAG16, ABCB4, ZDHHC3, EXOSC7, UBE2D1,
JPH1, NSFL1C, KIAA1755, MED10, HEG1, ACOT12, TP53RK, SLC41A3, PRNP, FAM117A, TEAD1, HACD2, ERICH5, RETREG1, PRTFDC1, DEPDC7, CDH6, ZNF488, H3Y2, CHN1, SCARB1, FTMT, FSD1L, RPS3A, TACC1,
PTK2B, DOCK2, TRIM35, PPP2R3A, AFAP1L1, ZBTB34, CADM2, PLAAT5, PTTG1, PPP2R5C, NFIB, SDHA, RPS6, PARP16, CCDC127, C5orf58, ZNF445, VAMP3, SGCB, ITGB1, MMP24, CDK8, MYBL1, TTLL7, DEUP1,
TGFBI, RASA2, CPVL, CHN2, SKIDA1, SEMA6D, SNX4, SEC22A, MPHOSPH8, BEND5, MTMR12, XKR9, LACTB2, CAST, CPT2, TTC17, TRIM32, PDHX, FDFT1, APIP, RAB5B, NDUFV2, MYO1B, COX8C, ATAD2,
ZFR, NLGN1, NCKAP1, MRPS30, ELOC, AGK, YBX1, SERGEF, APBB1, PURA, CYP7B1, FKBP1A, UBE2V1, ARL14EP, ZNF618, AP3M2, RPAP3, TNPO1, ARHGAP29, TSPAN12, PLSCR1, CRPPA, SYNRG, CTTNBP2, STRIP1,
STARD4, CCDC3, GAGE12G, GAGE12D, CEP41, ARHGEF18, LACTB, ISL1, FKBP4, TGFBR2, KIF6, CPNE1, RPL27, PRICKLE2, KRTAP2-4, NOMO3, CCDC112, SNX16, PTPN1, KCTD6, FAR1, ZNF621, DCUN1D1, SLC23A2, NFRKB,
FNDC3B, FBXL7, RACK1, GAGE12E, GAGE12C, ACVR1C, CFAP418, USP12, HOXA4, PLCB4, ZNF644, LIFR, ZNF25, HTR4, RBM12, LRRC49, FBXL13, ARMC10, ZBTB20, WFDC3, SLC25A24, NFATC2, DNTTIP1, SDHAF2, GARS1,
CPSF7, SETD3, CCNK, SKP2, LMBRD2, GAGE12H, NEK7, ZNF677, SC5D, RBPMS, PEX2, CFAP69, ACVR1B, SMURF1, MYLIP, IDI1, OPN3, CHML, ZNF717, CACYBP, OXSR1, ZC3H14, SRD5A1, OSBP, EIF1,
CEP15, AGFG2, ADAM2, MRPL28, KBTBD2, HMGB1, POPDC3, MYZAP, GCOM1, ELOVL7, SIN3B, KIF4B, ARRDC4, OTULIN, LRRC37B, EIF1B, FBXO4, ZNF281, PARD6B, NF1, MLLT10, LTA4H, SEL1L, F3, UAP1,
SVIP, ZKSCAN7, TBC1D30, SLC43A3, PPP3R2, OSMR, ELMO2, ZCWPW2, TBXAS1, HIPK2, C3orf70, AZI2, SAMTOR, CLIP4, SPTAN1, BCL10, ATP13A3, CD59, ALG1L1P, NPM1, DENND1B, UTP4, TMEM123, NEDD4, HSPE1-MOB4,
HSPE1, HSPD1, DERPC, CHTF8, ZHX3, UBA3, RAD21, PELO, ITGA1, SLC36A4, OR2A4, LSM5, AVL9, STAU2, SPATA9, SMCO4, RHOBTB3, SMAD5, GPRIN2, C12orf42, PIAS1, CCT5, BANK1, ATPSCKMT, ATP2C1,
USP47, SCYL3, STK31, NOMO2, CCNJL, TAF9, RAD17, KRTAP4-6, MATCAP2, GHR, CDC42SE2, B3GALNT2, AK6, PIK3CA, GBP5, TPM1, NDE1, IQCH, DIAPH1, AAGAB, HDAC9, RRM2B, NUP93, CSGALNACT1, ZNF782,
STAT3, ARHGEF35, NARS2, DENND2D, CALU, ATP5MC2, URB2, TAF5L, NFKBIZ, MARF1, SEC61A1, OSER1, MAEL, EGFLAM, SPMIP4, RPL36, OSBPL11, IMMP2L, HMGCS1, DENND2B, LRRK2, DNAJC3, CFAP91, CCDC34, BMPR1B,
GPCPD1, CETN1, NTPCR, NCOA4, ITPRID2, C1orf198, NOPCHAP1, UBL3, SLCO5A1, SLC25A13, ERRFI1, DAP, UNC79, TPM4, GLO1, FNIP1, TMOD3, NNT, KCNV1, ANKRD36, PSMD2, GOLGA7, PARP8, VRK1, TECPR2,
DMXL2, CINP, TRMT1L, SWT1, MAPK8IP3, NREP, TIGD1, RNF14, EIF4E2, EIF3M, TCL1A, STAT1, EPS15L1, DNAAF9, ZNF239, FABP5, CNPY1, WDR72, PTP4A1, HACE1, DAB1, RPL32, OTULINL, CREB3L1, YWHAZ,
SH3PXD2A, RAB7A, PRDM2, NIBAN1, CPE, BTBD7, SP2, HCN1, TMEM108, JAZF1, BASP1, NBEAL1, KRABD1, EXPH5, CRISPLD1, CD47, ABL1, TEX10, TDG, TPM2, TNKS, GNAI1, ARSB, RPS23, ATP6AP1L,
SLC13A3, RGPD6, GNAL, ZNF22, ZNF202, RNF38, RAPGEF4, CSRNP2, CDON, ZNF76, PTPRK, LMTK2, IGSF10, FAM169A, ADI1, SLC12A8, CCDC50, SNX27, GSN, GGCT, ATG14, ABLIM3, THBS4, RMP64, MYO5C,
DPP8, ARHGAP12, RPL12, LRSAM1, GDAP1, TMEM237, TERF1, UNC5D, TAF10, RAB5A, HBP1, EIF3D, EFHB, CARS2, SWAP70, RNF145, PCNX2, COPS7B, COL4A4, COL4A3, CA2, BMPER, TP53INP1, KBTBD8, EML1,
CD8B, SMC1B, SLC22A15, S100A10, RIBC2, PDE1C, OSTF1, NMRK1, DNAJC21, CCDC181, ABI1, WRN, TASP1, PURG, PLCB1, GAGE1, ANXA2, AGPS, RFX1, PDE8B, HERC6, SCG3, RNFT1, POMGNT2, NIPBL,
DNAJC10, DEPDC1B, DENND4A, TATDN1, SLC26A5, SIMC1, PSMA1, PDE3B, NDUFB9, GSK3B, ANKDD1B, RHOBTB1, KHDRBS2, DUSP22, RPL9, RNF180, MSI2, LIAS, CSNK2A2, CLN5, CBLB, USP44, HLF, ST3GAL5, PON2,
ANXA7, RAPH1, RAI14, PICALM, MORC1, CRYGD, ZNF343, UBFD1, TCAF1, MOSPD3, EARS2, DPYSL2, SSX2IP, PRKACB, OSBPL3, KRTAP2-2, KIN, HSPH1, CAPRIN2, ATP5F1C, IMPA1, H3-3B, GFPT1, RUVBL1, RAB3B,
ACBD5, PRKCQ, MINDY4, IL12RB2, EIF4E3, P3H2, LRRC72, USP49, STEAP2, REXO2, GCFC2, OARD1, NFYA, NET1, SLC71A1, FAM3C, FAM171A1, EPS15, ZNF148, VPS13C, PLPP5, LYSMD2, DMTF1, SPMIP5, ITIH5,
UBE2E1, LNPEP, C11orf91, STXBP5L, MAPK8, GSTM2, BZW1, ZMYM4, ZFAND3, VKORC1L1, TOPAZ1, RALGPS1, KDM3B, IFNAR2, CDC20B, UNC80, MSANTD3, SMC3, GNB5, ASZ1, ARHGEF28, SLC49A4, SLC11A2, PTPDC1, MSRB2,
LRRCC1, ASXL2, PRKAR1A, KLHL7, HTR1F, ETV6, WASHC2C, VANGL1, TRIM44, NR1D2, MAN1A2, FHIT, APH1B, YWHAB, USPL1, DNAJC25-GNG10, DNAJC25, CTNNA2, CIBAR1, PAMR1, GFRA3, ERI3, C1orf87, TLK1, MAK16,
ETF1, DTX2, BHMT2, SLC39A12, RCL1, PRELID3B, ARGLU1, CNOT6, TMEM266, SUCLG2, PMPCB, MARCHF8, GALNT10, ARL2BP, STK17B, RIOX2, PDE6D, FAM133B, SRI, SPATS2L, GCLM, EDA2R, CLSTN1, HERC4, C14orf132,
ZNRF2, TFAM, TCOF1, FRS2, FEM1B, CDCP1, RBBP6, DPY19L2, ZDBF2, TMX4, SNAP25, SHCBP1L, NOTCH2NLA, NAMPT, FBH1, EEF1AKMT1, BAGE4, BAGE3, BAGE, ANKRD16, TSEN15, SH3TC2, SENP1, PFKM, PCGF5,
LYRM1, LAMA2, EFCAB13, DCUN1D3, RDH10, PBRM1, NDUFAF6, GNL3, ERGIC3, CMTM2, CMAS, ANKRD60, ZBTB38, POU2F1, CPOX, CABCOCO1, USP6NL, TCF7L2, PLK2, NAP1L4, ZNF395, FRY, CCNDBP1, WDR77, SRRT,
RAD54B, GYG1, ATP5PB, PLEKHO1, PHYHIPL, PHF24, KCNB2, FBXW2, FAM110B, BTG4, WDFY1, USP40, TNFAIP8, SNRK, PHF3, ICE1, ELMO1, CYSTM1, PRUNE2, HDLBP, BNIP3L, VCP, REEP5, CACNB2, THAP12,
SEMA5A, SEC62, OLFM2, MKRN2, KIDINS220, GVQW3, TOB1, LITAF, ZYG11B, SAP30L, PLEKHA8, CRYBG3, CARTPT, RDH14, OXGR1, HIPK1, ELAVL4, ZNF177, USP3, UBE2N, FBXL2, FAM228A, FAM193B, CYTH3, C1QTNF2,
ABL2, LPAR1, ETV3, BROX, AIDA, ACTN4, RCBTB1, EYA2, ZPBP, STAC, SEC24B, LSM8, KIF3A, SNX24, PRR16, MGAT4D, FUBP3, POPDC1, ZBTB37, SNPH, MSANTD4, IGSF3, AGFG1, ZNF35, PROSER2,
TTLL11, SSBP2, SOX30, PHLDB2, NGLY1, HTRA4, HIF1A, C5orf63, C1orf21, STAT5B, PLEKHF2, LZTFL1, LARP4B, EIF5A2, CDKN1B, XYLB, UQCRQ, PDXDC1, PAN3, PALLD, OR2L13, MEIKIN, GDF9, STIP1, SCAI
